# TSC1-TSC2 complex

Organism: Macaca mulatta
Source: Gene Ontology annotations
Aspect: cellular component
Evidence codes: IBA biological aspect of ancestor; IEA electronic annotation

A protein complex consisting of at least tumerin and hamartin; its formation may regulate hamartin homomultimer formation. The complex acts as a GTPase activating protein (GAP) for the small GTPase (Rheb), and inhibits the TOR signaling pathway.

Genes annotated directly (3):
- TBC1D7 (TBC1 domain family member 7): part of, IBA; IEA
- TSC1 (TSC complex subunit 1): part of, IBA; IEA
- TSC2 (TSC complex subunit 2): part of, IEA; IBA

Identifier: GO:0033596
Synonyms: tuberin-hamartin complex; tuberous sclerosis complex
Parent terms: is a protein-containing complex; part of cytosol
